Organism: Candida parapsilosis CDC317
Source: Gene Ontology annotations
Aspect: biological process
Evidence codes: IEA electronic annotation

Genes annotated directly (1):
- CPAR2_213490 (J-type chaperone): acts upstream of or within, IEA

Further genes annotated to more specific terms (1):
- CPAR2_400170 (uncharacterized protein)

GO term: protein complex oligomerization
The process of creating protein oligomers, compounds composed of a small number, usually between three and ten, of component monomers; protein oligomers may be composed of different or identical monomers. Oligomers may be formed by the polymerization of a number of monomers or the depolymerization of a large protein polymer.
Identifier: GO:0051259
Synonyms: protein oligomer assembly; protein oligomer formation; protein oligomerization
Parent terms: is a protein-containing complex assembly
Child terms with annotated genes: protein homooligomerization (1)
